cellular detoxification of metal ion
Drosophila melanogaster, Gene Ontology annotations

Any process carried out at the cellular level that reduces or removes the toxicity of a metal ion.

Identifier: GO:0140961
Synonyms: cellular detoxification of metal cation
Parent terms: is a detoxification of inorganic compound; is a cellular detoxification
Child terms with annotated genes: cellular detoxification of cadmium ion (1)
Aspect: biological process
Evidence codes: IMP mutant phenotype

Genes annotated directly (4):
- MtnC (Metallothionein C): involved in, IMP PMID:16716195
- MtnD (Metallothionein D): involved in, IMP PMID:16716195
- MtnB (Metallothionein B): involved in, IMP PMID:16716195
- MtnA (Metallothionein A): involved in, IMP PMID:16716195

Further genes annotated to more specific terms (1):
Hmt-1
